Organism: Dictyostelium discoideum
Source: Gene Ontology annotations
Aspect: molecular function
Evidence codes: IEA electronic annotation

Genes annotated directly (1):
- dph5 (diphthamide biosynthesis protein 5): enables, IEA

GO term: diphthine methyl ester synthase activity
Catalysis of the reaction: 2-[(3S)-amino-3-carboxypropyl]-L-histidyl-[translation elongation factor 2] + 4 S-adenosyl-L-methionine = diphthine methyl ester-[translation elongation factor 2] + 3 H+ + 4 S-adenosyl-L-homocysteine.
Identifier: GO:0141133
Parent terms: is a protein methyltransferase activity; is a S-adenosylmethionine-dependent methyltransferase activity
